asymmetric protein localization
Homo sapiens, Harmonizome dataset GO Biological Process Annotations

Any process in which a protein is transported to, or maintained in, a specific location such that it is distributed asymmetrically. (Gene Ontology, GO_0008105)

Link: http://amigo.geneontology.org/amigo/term/GO:0008105
Set type: biological process
Association: gene-biological process associations from curated gene annotations
Measurement: association by literature curation

Genes (22):
- CELSR1 (cadherin EGF LAG seven-pass G-type receptor 1)
- COLQ (collagen like tail subunit of asymmetric acetylcholinesterase)
- DLG5 (discs large MAGUK scaffold protein 5)
- DYNC2H1 (dynein cytoplasmic 2 heavy chain 1)
- ERBIN (erbb2 interacting protein)
- GOPC (golgi associated PDZ and coiled-coil motif containing)
- HCN1 (hyperpolarization activated cyclic nucleotide gated potassium channel 1)
- LIN7A (lin-7 cell polarity scaffold A)
- LIN7B (lin-7 cell polarity scaffold B)
- LIN7C (lin-7 cell polarity scaffold C)
- MAL (mal, T cell differentiation protein (MAL blood group))
- NAPA (NSF attachment protein alpha)
- NCKAP1 (NCK associated protein 1)
- PALS1 (protein associated with LIN7 1, MAGUK p55 family member)
- PDZD11 (PDZ domain containing 11)
- RAB10 (RAB10, member RAS oncogene family)
- RDX (radixin)
- SCRIB (scribble planar cell polarity protein)
- SHROOM2 (shroom family member 2)
- SHROOM3 (shroom family member 3)
- VANGL2 (VANGL planar cell polarity protein 2)
- WNT7A (Wnt family member 7A)
